# cellular phenotype

Organism: Mus musculus
Source: Mouse Genome Informatics, Mammalian Phenotype annotations of single-gene genotypes
Further genes annotated only to more specific terms: 4912

the observable morphological and physiological characteristics of the basic structural and functional unit of all mammalian organisms that are manifested through development and lifespan

Genes whose perturbation gives this phenotype (1):
- Litaf (LPS-induced TN factor): Litaf<tm1.1Cwc>/Litaf<+> PMID:23576546

Identifier: MP:0005384
Synonyms: cell phenotype
Parent terms: is a mammalian phenotype
Child terms with annotated genes: abnormal cell morphology (2155); genetic imprinting (52); maternal effect (100); abnormal cell physiology (4179); paternal effect (3); abnormal extracellular matrix morphology (103)
